microRNA set: C1orf210
Species: Homo sapiens
Database: miEAA, miRTarBase mature

microRNAs (57):
- hsa-miR-3124-3p
- hsa-miR-6736-3p
- hsa-miR-1236-3p
- hsa-miR-4691-5p
- hsa-miR-7162-3p
- hsa-miR-219a-2-3p
- hsa-let-7f-5p
- hsa-miR-2682-3p
- hsa-miR-202-5p
- hsa-miR-371b-5p
- hsa-miR-6818-3p
- hsa-miR-6792-3p
- hsa-miR-4469
- hsa-miR-373-5p
- hsa-miR-4768-3p
- hsa-miR-6888-5p
- hsa-let-7i-5p
- hsa-miR-4458
- hsa-miR-7160-5p
- hsa-miR-3655
- hsa-miR-4326
- hsa-miR-4433a-3p
- hsa-miR-6884-5p
- hsa-miR-3617-3p
- hsa-miR-337-3p
- hsa-let-7b-5p
- hsa-miR-372-5p
- hsa-miR-6781-3p
- hsa-miR-4999-3p
- hsa-miR-98-5p
- hsa-miR-4478
- hsa-let-7e-5p
- hsa-miR-6892-3p
- hsa-miR-520g-3p
- hsa-miR-6749-3p
- hsa-miR-485-5p
- hsa-miR-520h
- hsa-let-7c-5p
- hsa-miR-371a-5p
- hsa-miR-665
- hsa-let-7d-5p
- hsa-miR-3664-3p
- hsa-let-7a-5p
- hsa-miR-616-5p
- hsa-miR-4695-5p
- hsa-let-7g-5p
- hsa-miR-3929
- hsa-miR-767-3p
- hsa-miR-130b-5p
- hsa-miR-3934-3p
- hsa-miR-26b-3p
- hsa-miR-202-3p
- hsa-miR-3973
- hsa-miR-6814-5p
- hsa-miR-642a-5p
- hsa-miR-2276-5p
- hsa-miR-4500
